Organism: Homo sapiens
Source: Harmonizome dataset DISEASES Text-mining Gene-Disease Association Evidence Scores
Set type: disease
Association: gene-disease associations from automated text-mining of biomedical literature
Measurement: association by text-mining

Genes (37):
APOB, ANGPTL3, SAR1B, TSC22D4, MTTP, BRF1, PCSK9, SRSF7, LPA, APOE, APOC2, FBXO44, COG2, APOC3, TNFAIP2, APOA2, LCAT, VPS13A, MINK1, LPL, NADK, CHD1L, APOA1, MYDGF, FADS2,
RER1, MGAT5, LDLR, CTSA, ABCG1, NDUFA5, SERPINA7, CDAN1, TFPI, SREBF1, CYTIP, ERBB4

Gene list: hypobetalipoproteinemia
